Organism: Mus musculus
Source: miEAA, GO Annotations indirect mature

microRNAs (14):
- mmu-miR-1943-5p
- mmu-miR-298-5p
- mmu-miR-669n
- mmu-miR-5098
- mmu-miR-340-5p
- mmu-miR-19a-3p
- mmu-miR-3063-3p
- mmu-miR-1896
- mmu-miR-216b-5p
- mmu-miR-709
- mmu-miR-324-3p
- mmu-miR-1966-5p
- mmu-miR-124-3p
- mmu-miR-19b-3p

microRNA set: medium-chain fatty acid metabolic process (GO:0051791)
